# negative regulation of coagulation

Organism: Danio rerio
Source: Gene Ontology annotations
Aspect: biological process
Evidence codes: IMP mutant phenotype

Any process that stops, prevents, or reduces the frequency, rate or extent of coagulation.

Genes annotated directly (1):
- sppl2b (signal peptide peptidase like 2B): acts upstream of or within, IMP PMID:15998642

Further genes annotated to more specific terms (7):
- cpb2 (carboxypeptidase B2 (plasma))
- f7i (coagulation factor VIIi)
- fga (fibrinogen alpha chain)
- kng1 (kininogen 1)
- plg (plasminogen)
- serpina10b (serpin peptidase inhibitor, clade A (alpha-1 antiproteinase, antitrypsin), member 10b)
- tmx1 (thioredoxin-related transmembrane protein 1)

Identifier: GO:0050819
Synonyms: down regulation of coagulation; down-regulation of coagulation; downregulation of coagulation; negative regulation of clotting
Parent terms: is a regulation of coagulation; is a negative regulation of multicellular organismal process
Regulates: negatively regulates coagulation
Child terms with annotated genes: negative regulation of blood coagulation (7)
